microRNA set: modulation by host of viral process (GO:0044788)
Species: Mus musculus
Database: miEAA, GO Annotations indirect mature

microRNAs (19):
mmu-let-7b-5p, mmu-miR-124-3p, mmu-miR-133a-3p, mmu-miR-136-5p, mmu-miR-15a-5p, mmu-miR-1a-3p, mmu-miR-297a-5p, mmu-miR-301b-3p, mmu-miR-324-3p, mmu-miR-330-5p, mmu-miR-340-5p, mmu-miR-3473c, mmu-miR-361-5p, mmu-miR-374b-5p, mmu-miR-466i-3p, mmu-miR-511-3p, mmu-miR-582-5p, mmu-miR-669f-3p, mmu-miR-758-3p
